Organism: Homo sapiens
Source: Harmonizome dataset Pathway Commons Protein-Protein Interactions
Set type: interacting protein
Association: protein-protein associations from low-throughput or high-throughput protein-protein interaction data
Measurement: association by data aggregation

Genes (196):
ABAT ACIN1 ACTB ACTG1 AFDN AGL ANTXR2 AQR ARHGEF40 ASCC3 ATAD3A ATAD3B ATP1A1 ATP1A2 ATP1A3 ATP2A1 ATP2A2 ATP2B1 ATP2B2 ATP2B3 ATP4A CAD CALR CANX CCDC157
CDC42BPA CDC42BPB CDX1 CHD3 CHD4 CLTC CLTCL1 CNOT1 CPD CPSF1 CPT1A CREB5 DCTN1 DDX17 DDX21 DDX3X DHX9 DMPK DNAJC13 DOCK7 DSCAM EDC4 EEF1A1 EEF1A2 EEF2
EIF3A EIF4G1 EIF4G3 EIF5B EPRS1 FASN FKBP15 FNBP4 FTSJ3 GAK GCN1 GEMIN5 GIGYF2 GOLGA3 GPATCH1 HACD3 HDLBP HEATR1 HLA-DPB1 HNRNPK HNRNPU HS3ST1 HSPA2 HSPD1 IARS1
ILF3 IMMT IQGAP1 IQGAP3 IRS4 KHDRBS1 KHSRP KIDINS220 KMT2A KRT1 KRT2 KRT5 KRT6A KRT75 KRT77 KRT79 KRT9 LAMC1 LRP6 LRPPRC LRRFIP1 LSM14B MAP4 MATR3 MYBBP1A
MYCBP2 MYH10 MYH11 MYH14 MYH9 N4BP2L2 NCAPD3 NDUFA10 NEXN NISCH NOP2 NPC1 NPC1L1 NPM1 NUMA1 NUP205 NUP210 OTUD7B PDCD11 PDHX PEA15 PELP1 PIGG PIK3C2A PKHD1
POLH POLR1A POLR2A POTEF POTEJ PRKDC PRPF8 PRRC2A PRRC2C PRSS1 PTBP1 PTPN23 RANBP2 RBM25 RFWD3 RGPD4 RNF43 RPF2 RPL5 RPL7 RPN1 RRBP1 RRP12 RSPO1 RSPO2
RSPO3 RSPO4 SAFB SCAF11 SCRIB SF3B1 SF3B3 SKIC2 SLC16A1 SLC1A5 SLC25A3 SLC25A5 SLC3A2 SLC7A5 SMC4 SMCHD1 SNRNP200 SRRT SURF4 TBC1D17 TBL3 TCOF1 TFRC THOC2 THRAP3
TPR TPTE TPTE2 TRIM40 TUBA1B TUBA3E TUBA8 TUBB UBC UGGT1 UPF2 URB1 USP54 VIRMA VWA8 WDR4 YLPM1 ZC3H18 ZFC3H1 ZNF638 ZNRF3

Gene list: LGR4
leucine-rich repeat containing G protein-coupled receptor 4. G protein-coupled receptors (GPCRs) play key roles in a variety of physiologic functions. Members of the leucine-rich GPCR (LGR) family, such as GPR48, have multiple N-terminal leucine-rich repeats (LRRs) and a 7-transmembrane domain (Weng et al., 2008 [PubMed 18424556]).[supplied by OMIM, Aug 2008] (NCBI Entrez Gene Database, 55366)
Link: http://www.ncbi.nlm.nih.gov/gene/55366
